transcription elongation by RNA polymerase I
Arabidopsis thaliana, Gene Ontology annotations

The extension of an RNA molecule after transcription initiation and promoter clearance at an RNA polymerase I specific promoter by the addition of ribonucleotides catalyzed by RNA polymerase I.

Identifier: GO:0006362
Synonyms: RNA elongation from Pol I promoter; transcription elongation from RNA polymerase I promoter
Parent terms: is a DNA-templated transcription elongation; part of transcription by RNA polymerase I
Aspect: biological process
Evidence codes: IBA biological aspect of ancestor

Genes annotated directly: involved in, IBA (9):
- AT3G13940 (DNA binding / DNA-directed RNA polymerase)
- AT3G16680 (DNA binding / DNA-directed RNA polymerase)
- NRPA2 (nuclear RNA polymerase A2)
- NRPB5 (Eukaryotic rpb5 RNA polymerase subunit family protein)
- NRPE5 (Eukaryotic rpb5 RNA polymerase subunit family protein)
- RPB5C (RNA polymerase II fifth largest subunit, C)
- RPB5D (RNA polymerase II fifth largest subunit, D)
- RPB5E (RNA polymerase II fifth largest subunit, E)
- RPC14 (RNApolymerase 14 kDa subunit)
